# Hereditary hyperekplexia

Organism: Homo sapiens
Source: Enrichr library Rare Diseases GeneRIF Gene Lists
Set type: genes associated with a disease
Resource: https://www.ncbi.nlm.nih.gov/gene/about-generif

Genes (10):
AMPH GAD1 GAD2 GLRA1 GLRB GPHN GRINA SLC6A5 TOR1A TSEN54
